Gene list: response to glucocorticoid (GO:0051384)
Species: Danio rerio
Database: FishEnrichr library GO Biological Process 2018
Set type: genes annotated to a Gene Ontology biological process

Genes (9):
- ghrh (growth hormone releasing hormone)
- adcyap1b (adenylate cyclase activating polypeptide 1b)
- adcyap1a (adenylate cyclase activating polypeptide 1a)
- cyp2k22 (cytochrome P450, family 2, subfamily K, polypeptide 22)
- hsd3b2 (hydroxy-delta-5-steroid dehydrogenase, 3 beta- and steroid delta-isomerase 2)
- sstr5 (somatostatin receptor 5)
- pebp1 (phosphatidylethanolamine binding protein 1)
- nr3c1 (nuclear receptor subfamily 3, group C, member 1 (glucocorticoid receptor))
- hsd3b1 (hydroxy-delta-5-steroid dehydrogenase, 3 beta- and steroid delta-isomerase 1)
